GO term: low-density lipoprotein particle clearance
Species: Danio rerio
Database: Gene Ontology annotations
Description: The process in which a low-density lipoprotein particle is removed from the blood via receptor-mediated endocytosis and its constituent parts degraded.
Identifier: GO:0034383
Synonyms: LDL clearance
Parent terms: is a plasma lipoprotein particle clearance
Aspect: biological process
Evidence codes: IGI genetic interaction

Genes annotated directly (1):
- stab2 (stabilin 2): acts upstream of or within, IGI with ZFIN:ZDB-GENO-230908-5 PMID:35247629
